Organism: Xenopus laevis
Source: Alliance of Genome Resources disease annotations
Evidence codes: IEA electronic annotation

Associated genes (2):
- six6.S (SIX homeobox 6 S homeolog): implicated via orthology, IEA based on SIX6 (Hsa)
- six6.L (SIX homeobox 6 L homeolog): implicated via orthology, IEA based on SIX6 (Hsa)

Disease: optic disc anomalies with retinal and/or macular dystrophy
A microphthalmia that has material basis in homozygous mutation in the SIX6 gene on chromosome 14q23.
Identifier: DOID:0080635
Synonyms: COLOBOMATOUS OPTIC DISC-MACULAR ATROPHY-CHORIORETINOPATHY SYNDROME; ODRMD; SIX6-RELATED CONDITION
Parent terms: is a autosomal recessive disease; is a microphthalmia
